Organism: Homo sapiens
Source: LncTarD

Positively regulated targets (1):
- CXCL9 (C-X-C motif chemokine ligand 9): Gastric cancer, ceRNA(miR-1269a), prognosis(+); PMID 32860283

Regulator (lncRNA or gene): RP11-1094M14.8
